positive regulation of SMAD protein signal transduction (GO:0060391)
Homo sapiens, miEAA, GO Annotations indirect mature

microRNAs (413):
hsa-miR-6086, hsa-miR-195-5p, hsa-miR-3153, hsa-miR-548o-3p, hsa-miR-490-5p, hsa-miR-1304-3p, hsa-miR-548n, hsa-miR-4455, hsa-miR-7155-5p, hsa-miR-373-5p, hsa-miR-4643, hsa-miR-5006-3p, hsa-miR-574-5p, hsa-miR-377-5p, hsa-miR-548au-3p, hsa-miR-23b-5p, hsa-miR-21-5p, hsa-miR-4268, hsa-miR-186-5p, hsa-miR-144-5p, hsa-miR-6802-3p, hsa-miR-26b-5p, hsa-miR-6832-3p, hsa-miR-155-5p, hsa-miR-6801-3p,
hsa-miR-548aw, hsa-miR-542-3p, hsa-miR-192-5p, hsa-miR-6081, hsa-let-7d-5p, hsa-miR-144-3p, hsa-miR-4693-5p, hsa-miR-6774-5p, hsa-miR-631, hsa-miR-6829-3p, hsa-miR-205-5p, hsa-miR-4638-5p, hsa-miR-8083, hsa-miR-4266, hsa-miR-7159-3p, hsa-miR-181c-5p, hsa-miR-18a-5p, hsa-miR-130b-3p, hsa-miR-616-3p, hsa-miR-6750-3p, hsa-miR-6822-5p, hsa-miR-5585-3p, hsa-miR-6727-3p, hsa-miR-449b-5p, hsa-miR-4764-5p,
hsa-miR-142-3p, hsa-miR-8062, hsa-miR-302b-5p, hsa-miR-6851-5p, hsa-miR-548as-3p, hsa-miR-4507, hsa-miR-3616-5p, hsa-miR-519c-3p, hsa-miR-100-5p, hsa-miR-6742-3p, hsa-miR-139-3p, hsa-miR-24-3p, hsa-miR-181d-5p, hsa-miR-146b-3p, hsa-miR-216a-3p, hsa-miR-6791-3p, hsa-miR-874-3p, hsa-miR-519d-3p, hsa-miR-190b-5p, hsa-miR-26a-5p, hsa-miR-9500, hsa-miR-421, hsa-miR-4691-5p, hsa-miR-34c-5p, hsa-miR-6890-3p,
hsa-miR-3666, hsa-miR-19b-3p, hsa-miR-6864-5p, hsa-miR-4700-5p, hsa-miR-548aj-5p, hsa-miR-4521, hsa-miR-675-5p, hsa-miR-3689d, hsa-miR-450a-1-3p, hsa-miR-4252, hsa-miR-16-5p, hsa-miR-5582-3p, hsa-miR-4274, hsa-miR-6799-3p, hsa-miR-379-5p, hsa-miR-34a-5p, hsa-miR-892c-3p, hsa-miR-8063, hsa-miR-27b-3p, hsa-miR-3920, hsa-miR-877-3p, hsa-miR-6807-5p, hsa-miR-1-3p, hsa-miR-4438, hsa-miR-3160-5p,
hsa-miR-1283, hsa-miR-101-3p, hsa-miR-1323, hsa-miR-153-3p, hsa-miR-6796-3p, hsa-miR-6783-3p, hsa-miR-6766-5p, hsa-miR-202-5p, hsa-miR-548l, hsa-miR-140-5p, hsa-miR-3529-5p, hsa-miR-1281, hsa-miR-3681-3p, hsa-miR-551b-5p, hsa-miR-6795-3p, hsa-miR-1236-3p, hsa-let-7g-5p, hsa-miR-574-3p, hsa-miR-182-5p, hsa-miR-423-3p, hsa-miR-4716-5p, hsa-miR-647, hsa-miR-1468-3p, hsa-miR-4668-5p, hsa-miR-4526,
hsa-miR-223-5p, hsa-miR-6738-5p, hsa-miR-129-5p, hsa-miR-6826-3p, hsa-miR-199a-5p, hsa-miR-6506-5p, hsa-miR-20b-5p, hsa-miR-4760-5p, hsa-miR-2277-3p, hsa-miR-638, hsa-miR-619-5p, hsa-miR-422a, hsa-miR-375-3p, hsa-miR-22-3p, hsa-miR-29b-1-5p, hsa-miR-4313, hsa-miR-3661, hsa-miR-670-3p, hsa-miR-8080, hsa-miR-4695-3p, hsa-miR-3173-5p, hsa-miR-519b-3p, hsa-miR-663a, hsa-miR-4295, hsa-miR-15b-5p,
hsa-miR-5584-5p, hsa-miR-510-3p, hsa-miR-5586-5p, hsa-miR-6852-5p, hsa-miR-301a-3p, hsa-miR-4651, hsa-miR-1277-5p, hsa-miR-466, hsa-miR-548g-5p, hsa-miR-888-5p, hsa-miR-6800-3p, hsa-miR-6875-3p, hsa-miR-3157-3p, hsa-miR-6846-3p, hsa-miR-6749-3p, hsa-miR-6839-3p, hsa-miR-6715b-3p, hsa-miR-4755-5p, hsa-miR-6782-5p, hsa-miR-6831-5p, hsa-miR-10a-5p, hsa-miR-3179, hsa-miR-4497, hsa-miR-376a-5p, hsa-miR-135a-5p,
hsa-miR-4762-3p, hsa-miR-342-5p, hsa-miR-6134, hsa-miR-3177-5p, hsa-miR-1247-3p, hsa-miR-203a-3p, hsa-miR-635, hsa-miR-3170, hsa-miR-744-5p, hsa-miR-29a-5p, hsa-miR-6855-5p, hsa-miR-2682-3p, hsa-miR-93-5p, hsa-miR-769-3p, hsa-miR-6739-5p, hsa-miR-106b-3p, hsa-miR-548f-5p, hsa-miR-6757-5p, hsa-miR-5194, hsa-miR-604, hsa-miR-4695-5p, hsa-miR-642a-5p, hsa-miR-130a-3p, hsa-miR-6505-5p, hsa-miR-125b-1-3p,
hsa-miR-519a-3p, hsa-miR-1200, hsa-miR-4263, hsa-miR-4279, hsa-miR-301b-3p, hsa-miR-34c-3p, hsa-miR-6128, hsa-miR-550b-3p, hsa-miR-3127-3p, hsa-miR-454-3p, hsa-miR-19a-3p, hsa-miR-4722-3p, hsa-miR-483-3p, hsa-miR-499a-3p, hsa-miR-3609, hsa-miR-431-5p, hsa-miR-4485-5p, hsa-miR-4469, hsa-miR-5011-5p, hsa-miR-3650, hsa-miR-3927-3p, hsa-miR-573, hsa-miR-484, hsa-miR-31-5p, hsa-miR-548ah-5p,
hsa-miR-526b-3p, hsa-miR-125b-5p, hsa-miR-6892-3p, hsa-miR-128-3p, hsa-miR-98-5p, hsa-miR-154-5p, hsa-miR-211-5p, hsa-miR-766-5p, hsa-miR-2276-5p, hsa-miR-608, hsa-miR-616-5p, hsa-miR-6512-3p, hsa-miR-361-3p, hsa-miR-8076, hsa-miR-4664-5p, hsa-miR-7-5p, hsa-miR-6888-3p, hsa-let-7c-5p, hsa-miR-6787-3p, hsa-miR-6715a-3p, hsa-miR-125a-5p, hsa-miR-330-5p, hsa-miR-8061, hsa-miR-376c-3p, hsa-miR-568,
hsa-miR-6513-3p, hsa-miR-302d-5p, hsa-miR-6872-3p, hsa-miR-499b-3p, hsa-miR-3924, hsa-miR-933, hsa-miR-190a-5p, hsa-miR-371b-5p, hsa-miR-4677-3p, hsa-miR-1297, hsa-miR-6770-5p, hsa-miR-3194-5p, hsa-miR-4793-3p, hsa-miR-4799-5p, hsa-miR-624-3p, hsa-miR-6750-5p, hsa-miR-34a-3p, hsa-miR-302f, hsa-miR-215-5p, hsa-miR-367-3p, hsa-miR-6815-3p, hsa-miR-6891-3p, hsa-miR-452-5p, hsa-let-7b-5p, hsa-miR-335-5p,
hsa-miR-505-3p, hsa-miR-3615, hsa-miR-513a-5p, hsa-miR-3156-5p, hsa-miR-8485, hsa-miR-193b-5p, hsa-miR-99a-3p, hsa-miR-17-5p, hsa-miR-4482-3p, hsa-miR-4646-5p, hsa-miR-6836-3p, hsa-miR-3940-5p, hsa-miR-656-3p, hsa-miR-99b-3p, hsa-miR-1260b, hsa-miR-4779, hsa-miR-1197, hsa-miR-6737-5p, hsa-miR-6810-3p, hsa-miR-623, hsa-miR-103a-2-5p, hsa-miR-3152-5p, hsa-miR-4763-5p, hsa-miR-548x-5p, hsa-miR-6812-5p,
hsa-miR-4789-3p, hsa-miR-93-3p, hsa-miR-548az-5p, hsa-miR-6756-5p, hsa-miR-1914-3p, hsa-miR-145-5p, hsa-miR-633, hsa-miR-6756-3p, hsa-miR-6741-3p, hsa-miR-455-3p, hsa-miR-490-3p, hsa-miR-92a-3p, hsa-miR-7976, hsa-miR-181b-5p, hsa-miR-4528, hsa-miR-4783-5p, hsa-miR-29a-3p, hsa-miR-4284, hsa-miR-939-3p, hsa-miR-4715-3p, hsa-miR-20a-5p, hsa-miR-137-3p, hsa-miR-3922-5p, hsa-miR-6736-3p, hsa-let-7i-5p,
hsa-miR-6858-3p, hsa-miR-216a-5p, hsa-miR-1253, hsa-miR-7847-3p, hsa-miR-511-3p, hsa-miR-135b-5p, hsa-miR-124-3p, hsa-miR-92b-3p, hsa-miR-6720-5p, hsa-miR-3192-3p, hsa-miR-378a-5p, hsa-miR-6819-5p, hsa-miR-548t-5p, hsa-miR-7151-3p, hsa-miR-4676-3p, hsa-miR-450b-3p, hsa-let-7c-3p, hsa-miR-32-5p, hsa-miR-1343-3p, hsa-miR-224-5p, hsa-miR-590-5p, hsa-miR-4667-5p, hsa-miR-146a-5p, hsa-miR-4713-3p, hsa-miR-326,
hsa-miR-6747-3p, hsa-miR-3943, hsa-miR-8089, hsa-miR-27a-3p, hsa-miR-185-5p, hsa-miR-5701, hsa-miR-548c-3p, hsa-miR-7703, hsa-miR-138-5p, hsa-miR-6731-3p, hsa-miR-4272, hsa-miR-580-3p, hsa-miR-4480, hsa-miR-6072, hsa-miR-302c-3p, hsa-miR-3149, hsa-miR-100-3p, hsa-miR-6733-5p, hsa-miR-6880-5p, hsa-miR-7515, hsa-miR-106b-5p, hsa-miR-25-3p, hsa-miR-4693-3p, hsa-miR-6781-3p, hsa-miR-324-3p,
hsa-miR-8055, hsa-miR-183-5p, hsa-miR-4465, hsa-miR-106a-5p, hsa-miR-6887-3p, hsa-miR-363-3p, hsa-miR-204-5p, hsa-miR-3140-3p, hsa-miR-576-5p, hsa-miR-342-3p, hsa-let-7f-5p, hsa-miR-190a-3p, hsa-miR-218-5p, hsa-miR-5692a, hsa-miR-885-3p, hsa-miR-181a-5p, hsa-miR-21-3p, hsa-miR-3660, hsa-miR-6816-3p, hsa-miR-6867-5p, hsa-miR-302a-5p, hsa-miR-765, hsa-miR-122-5p, hsa-miR-6747-5p, hsa-miR-660-3p,
hsa-miR-4778-3p, hsa-miR-637, hsa-miR-4315, hsa-miR-449a, hsa-miR-4463, hsa-miR-1264, hsa-miR-204-3p, hsa-miR-6792-3p, hsa-miR-1976, hsa-miR-1237-3p, hsa-miR-4772-3p, hsa-miR-23a-5p, hsa-miR-29b-3p
